chr16 14901508 14930879
Homo sapiens, miEAA, miRBase Cluster precursor

microRNAs (5):
- hsa-mir-3179-1
- hsa-mir-6511a-1
- hsa-mir-3670-1
- hsa-mir-3180-1
- hsa-mir-6770-1
